Organism: Homo sapiens
Source: miEAA, NPInter mature

microRNAs (66):
- hsa-miR-101-3p
- hsa-miR-1207-3p
- hsa-miR-1227-3p
- hsa-miR-1237-3p
- hsa-miR-1266-5p
- hsa-miR-128-3p
- hsa-miR-1291
- hsa-miR-130a-3p
- hsa-miR-130b-3p
- hsa-miR-1321
- hsa-miR-138-2-3p
- hsa-miR-141-3p
- hsa-miR-146a-3p
- hsa-miR-146b-3p
- hsa-miR-148a-3p
- hsa-miR-148b-3p
- hsa-miR-149-3p
- hsa-miR-152-3p
- hsa-miR-199a-3p
- hsa-miR-199b-3p
- hsa-miR-200a-3p
- hsa-miR-2110
- hsa-miR-27a-3p
- hsa-miR-27b-3p
- hsa-miR-301a-3p
- hsa-miR-301b-3p
- hsa-miR-3129-5p
- hsa-miR-3144-3p
- hsa-miR-3173-3p
- hsa-miR-3182
- hsa-miR-3202
- hsa-miR-328-3p
- hsa-miR-329-3p
- hsa-miR-33a-3p
- hsa-miR-342-3p
- hsa-miR-362-3p
- hsa-miR-411-3p
- hsa-miR-4251
- hsa-miR-4253
- hsa-miR-4257
- hsa-miR-4269
- hsa-miR-4270
- hsa-miR-4276
- hsa-miR-4281
- hsa-miR-4295
- hsa-miR-4307
- hsa-miR-454-3p
- hsa-miR-504-5p
- hsa-miR-510-5p
- hsa-miR-512-3p
- hsa-miR-513c-5p
- hsa-miR-515-3p
- hsa-miR-548a-5p
- hsa-miR-548b-3p
- hsa-miR-548c-3p
- hsa-miR-548d-3p
- hsa-miR-548h-5p
- hsa-miR-548i
- hsa-miR-548j-5p
- hsa-miR-548w
- hsa-miR-559
- hsa-miR-589-3p
- hsa-miR-675-3p
- hsa-miR-873-5p
- hsa-miR-936
- hsa-miR-940

microRNA set: PDLIM1
